Organism: Homo sapiens
Source: Harmonizome dataset GAD Gene-Disease Associations
Set type: disease
Association: gene-disease associations curated from genetic association studies
Measurement: genetic association by data aggregation from genome-wide association and other genetic association studies

Genes (8):
ABCB1, CAT, GSTM3, IL10, IL1B, IL1RN, TGFB1, TNF

Gene set: delayed graft function
